GTEx eQTL 2025
Organism: Homo sapiens
Source: Harmonizome
Significance values for all gene-SNP pairs testing likelihood that SNP affects gene expression

chr14_22941845_C_G_b38: HAUS4
  SNP on Chromosome 14 (Genotype Tissue Expression, rs7147394)
chr19_48416682_A_G_b38: GRIN2D
  SNP on Chromosome 19 (Genotype Tissue Expression, rs276711)
chr22_45006245_A_T_b38: PHF21B
  SNP on Chromosome 22 (Genotype Tissue Expression, rs6007409)
chr2_168881402_A_G_b38: SPC25
  SNP on Chromosome 2 (Genotype Tissue Expression, rs525428)
chr1_69542695_C_T_b38: LRRC7
  SNP on Chromosome 1 (Genotype Tissue Expression, rs1935245)
chr22_45412155_T_C_b38: SIRAL2
  SNP on Chromosome 22 (Genotype Tissue Expression, rs12106522)
chr11_65032422_A_C_b38: SNX15
  SNP on Chromosome 11 (Genotype Tissue Expression, rs678614)
chr1_46713638_A_G_b38: EFCAB14
  SNP on Chromosome 1 (Genotype Tissue Expression, rs10789491)
chr19_32664452_T_C_b38: ANKRD27
  SNP on Chromosome 19 (Genotype Tissue Expression, rs149838984)
chr7_108562450_T_C_b38: THAP5
  SNP on Chromosome 7 (Genotype Tissue Expression, rs40940)
chr1_173740560_G_T_b38: ANKRD45
  SNP on Chromosome 1 (Genotype Tissue Expression, rs61826817)
chr17_73191491_C_T_b38: VCF1
  SNP on Chromosome 17 (Genotype Tissue Expression, rs7218979)
chr16_1844004_T_G_b38: FAHD1
  SNP on Chromosome 16 (Genotype Tissue Expression, rs10903011)
chr4_146178262_T_A_b38: REELD1
  SNP on Chromosome 4 (Genotype Tissue Expression, rs4282199)
chr4_119438686_A_C_b38: ARLN
  SNP on Chromosome 4 (Genotype Tissue Expression, rs72676074)
chr19_9417601_C_A_b38: ZNF266
  SNP on Chromosome 19 (Genotype Tissue Expression, rs11673364)
chr2_219331535_A_G_b38: RESP18
  SNP on Chromosome 2 (Genotype Tissue Expression, rs1567932)
chr15_79882954_C_T_b38: ST20-MTHFS
  SNP on Chromosome 15 (Genotype Tissue Expression, rs62027993)
chr12_210625_G_A_b38: SLC6A12
  SNP on Chromosome 12 (Genotype Tissue Expression, rs10848574)
chr1_89009135_A_G_b38: BCL11B
  SNP on Chromosome 1 (Genotype Tissue Expression, rs17433780)
chr1_39739654_C_A_b38: PPIE
  SNP on Chromosome 1 (Genotype Tissue Expression, rs11809515)
chr12_6902661_G_C_b38: LRRC23
  SNP on Chromosome 12 (Genotype Tissue Expression, rs3759349)
chr1_226083589_C_A_b38: H3-3B
  SNP on Chromosome 1 (Genotype Tissue Expression, rs10915932)
chr17_82128987_C_T_b38: CCDC57, FASN
  SNP on Chromosome 17 (Genotype Tissue Expression, rs7216843)
chr11_71462208_C_T_b38: NADSYN1
  SNP on Chromosome 11 (Genotype Tissue Expression, rs4423214)
chrX_155581131_T_C_b38: F8A1
  SNP on Chromosome X (Genotype Tissue Expression, rs6642299)
chr2_233159238_G_A_b38: INPP5D
  SNP on Chromosome 2 (Genotype Tissue Expression, rs36133610)
chr13_85331824_G_T_b38: SLITRK6
  SNP on Chromosome 13 (Genotype Tissue Expression, rs9547155)
chr12_70603313_T_C_b38: PTPRB
  SNP on Chromosome 12 (Genotype Tissue Expression, rs117659714)
chr8_11446812_C_A_b38: FAM167A
  SNP on Chromosome 8 (Genotype Tissue Expression, rs11777505)
